Organism: Homo sapiens
Source: Harmonizome dataset GO Biological Process Annotations 2015
Set type: biological process

Genes (9):
USP6NL, MYO5A, MAPK1, RAB33B, MAP2K1, STX5, STX18, MAPK3, MAP2K2

Gene set: regulation of golgi organization
Any process that modulates the frequency, rate or extent of Golgi organization. (Gene Ontology, GO_1903358)
Link: http://amigo.geneontology.org/amigo/term/GO:1903358
